# TRPV3

Organism: Homo sapiens
Source: Harmonizome dataset Pathway Commons Protein-Protein Interactions
Set type: interacting protein
Association: protein-protein associations from low-throughput or high-throughput protein-protein interaction data
Measurement: association by data aggregation

transient receptor potential cation channel, subfamily V, member 3. This gene product belongs to a family of nonselective cation channels that function in a variety of processes, including temperature sensation and vasoregulation. The thermosensitive members of this family are expressed in subsets of sensory neurons that terminate in the skin, and are activated at distinct physiological temperatures. This channel is activated at temperatures between 22 and 40 degrees C. This gene lies in close proximity to another family member gene on chromosome 17, and the two encoded proteins are thought to associate with each other to form heteromeric channels. Multiple transcript variants encoding different isoforms have been found for this gene. [provided by RefSeq, Apr 2012] (NCBI Entrez Gene Database, 162514)

Genes (99):
- ACTA2 (actin alpha 2, smooth muscle)
- ACTG2 (actin gamma 2, smooth muscle)
- ACTN2 (actinin alpha 2)
- ACTN3 (actinin alpha 3)
- AKAP9 (A-kinase anchoring protein 9)
- CALD1 (caldesmon 1)
- CALM1 (calmodulin 1)
- CAMK2A (calcium/calmodulin dependent protein kinase II alpha)
- CAMK2B (calcium/calmodulin dependent protein kinase II beta)
- CAMK2D (calcium/calmodulin dependent protein kinase II delta)
- CAMK2G (calcium/calmodulin dependent protein kinase II gamma)
- CNGA1 (cyclic nucleotide gated channel subunit alpha 1)
- CNGB1 (cyclic nucleotide gated channel subunit beta 1)
- CPLX1 (complexin 1)
- DES (desmin)
- DLG4 (discs large MAGUK scaffold protein 4)
- DMD (dystrophin)
- GRIN1 (glutamate ionotropic receptor NMDA type subunit 1)
- GRIN2A (glutamate ionotropic receptor NMDA type subunit 2A)
- GRIN2B (glutamate ionotropic receptor NMDA type subunit 2B)
- GRIN2C (glutamate ionotropic receptor NMDA type subunit 2C)
- GRIN2D (glutamate ionotropic receptor NMDA type subunit 2D)
- ITGA1 (integrin subunit alpha 1)
- ITGB5 (integrin subunit beta 5)
- LMOD1 (leiomodin 1)
- MYBPC1 (myosin binding protein C1)
- MYBPC2 (myosin binding protein C2)
- MYBPC3 (myosin binding protein C3)
- MYH11 (myosin heavy chain 11)
- MYH3 (myosin heavy chain 3)
- MYH6 (myosin heavy chain 6)
- MYH8 (myosin heavy chain 8)
- MYL1 (myosin light chain 1)
- MYL12B (myosin light chain 12B)
- MYL2 (myosin light chain 2)
- MYL3 (myosin light chain 3)
- MYL4 (myosin light chain 4)
- MYL6 (myosin light chain 6)
- MYL6B (myosin light chain 6B)
- MYL9 (myosin light chain 9)
- NEB (nebulin)
- NEFL (neurofilament light chain)
- NFATC1 (nuclear factor of activated T cells 1)
- NFATC2 (nuclear factor of activated T cells 2)
- NFATC3 (nuclear factor of activated T cells 3)
- PLA2G4A (phospholipase A2 group IVA)
- PPFIA1 (PPFI scaffold protein A1)
- PPFIA2 (PPFI scaffold protein A2)
- PPFIA3 (PPFI scaffold protein A3)
- PPFIA4 (PPFI scaffold protein A4)
- PPP3CA (protein phosphatase 3 catalytic subunit alpha)
- PPP3CB (protein phosphatase 3 catalytic subunit beta)
- PPP3R1 (protein phosphatase 3 regulatory subunit B, alpha)
- PRKCA (protein kinase C alpha)
- PRKCB (protein kinase C beta)
- PRKCD (protein kinase C delta)
- PRKCZ (protein kinase C zeta)
- PXN (paxillin)
- PYGB (glycogen phosphorylase B)
- PYGL (glycogen phosphorylase L)
- PYGM (glycogen phosphorylase, muscle associated)
- RAB3A (RAB3A, member RAS oncogene family)
- RASGRF1 (Ras protein specific guanine nucleotide releasing factor 1)
- RASGRF2 (Ras protein specific guanine nucleotide releasing factor 2)
- RASGRP1 (RAS guanyl releasing protein 1)
- RASGRP2 (RAS guanyl releasing protein 2)
- RASGRP4 (RAS guanyl releasing protein 4)
- RHO (rhodopsin)
- RIMS1 (regulating synaptic membrane exocytosis 1)
- SLC17A7 (solute carrier family 17 member 7)
- SNAP25 (synaptosome associated protein 25)
- SORBS1 (sorbin and SH3 domain containing 1)
- SORBS3 (sorbin and SH3 domain containing 3)
- STX1A (syntaxin 1A)
- STXBP1 (syntaxin binding protein 1)
- SYT1 (synaptotagmin 1)
- SYT5 (synaptotagmin 5)
- TCAP (titin-cap)
- TLN1 (talin 1)
- TMOD1 (tropomodulin 1)
- TNNC1 (troponin C1, slow skeletal and cardiac type)
- TNNC2 (troponin C2, fast skeletal type)
- TNNI1 (troponin I1, slow skeletal type)
- TNNI2 (troponin I2, fast skeletal type)
- TNNI3 (troponin I3, cardiac type)
- TNNT1 (troponin T1, slow skeletal type)
- TNNT2 (troponin T2, cardiac type)
- TNNT3 (troponin T3, fast skeletal type)
- TPM1 (tropomyosin 1)
- TPM2 (tropomyosin 2)
- TPM3 (tropomyosin 3)
- TPM4 (tropomyosin 4)
- TSPOAP1 (TSPO associated protein 1)
- TTN (titin)
- UBC (ubiquitin C)
- UNC13B (unc-13 homolog B)
- VAMP2 (vesicle associated membrane protein 2)
- VCL (vinculin)
- VIM (vimentin)

Link: http://www.ncbi.nlm.nih.gov/gene/162514
